# positive regulation of cellular respiration

Organism: Caenorhabditis elegans
Source: Gene Ontology annotations
Aspect: biological process
Evidence codes: IMP mutant phenotype

Any process that activates or increases the frequency, rate or extent of cellular respiration.

Genes annotated directly (1):
- nol-53 (Ribosome biogenesis protein NOP53): involved in, IMP PMID:24556985

Identifier: GO:1901857
Synonyms: activation of oxidative metabolic process; activation of oxidative metabolism; positive regulation of oxidative metabolic process; positive regulation of oxidative metabolism; up regulation of cellular respiration; up regulation of oxidative metabolic process
Parent terms: is a positive regulation of metabolic process; is a regulation of cellular respiration
Regulates: positively regulates cellular respiration
